Organism: Bos taurus
Source: Gene Ontology annotations
Aspect: biological process
Evidence codes: IEA electronic annotation

Genes annotated directly (1):
- XPOT (exportin for tRNA): involved in, IEA

GO term: tRNA export from nucleus
The directed movement of tRNA from the nucleus to the cytoplasm.
Identifier: GO:0006409
Synonyms: tRNA export from cell nucleus; tRNA export out of nucleus; tRNA transport from nucleus to cytoplasm; tRNA-nucleus export
Parent terms: is a RNA export from nucleus; is a tRNA transport
Child terms with annotated genes: tRNA re-export from nucleus (1)
